Organism: Homo sapiens
Source: GenCC gene-disease validity submissions

Genes (1):
- PIGP (phosphatidylinositol glycan anchor biosynthesis class P): moderate (autosomal recessive, G2P) PMID:28334793 PMID:31139695

Disease: multiple congenital anomalies-hypotonia-seizures syndrome
Identifier: MONDO:0100247
